# ZEB1

Organism: Homo sapiens
Source: miEAA, NPInter precursor

microRNAs (2):
- hsa-mir-101-1
- hsa-mir-150
